GO term: regulation of dense core granule exocytosis
Species: Bos taurus
Database: Gene Ontology annotations
Description: Any process that modulates the frequency, rate or extent of dense core granule exocytosis.
Identifier: GO:1905413
Synonyms: regulation of dense core vesicle exocytosis
Parent terms: is a regulation of calcium ion-dependent exocytosis
Regulates: regulates dense core granule exocytosis
Aspect: biological process
Evidence codes: IEA electronic annotation

Genes annotated directly (1):
- BAIAP3 (BAI1 associated protein 3): involved in, IEA
